# striated muscle cell apoptotic process (GO:0010658)

Organism: Mus musculus
Source: miEAA, GO Annotations indirect mature

microRNAs (1):
mmu-miR-7b-5p
